# resistance to chemicals: decreased (sulphomethuron methyl)

Organism: Candida albicans SC5314
Source: Candida Genome Database phenotype annotations

Genes whose perturbation gives this phenotype (1):
- IPT1 (inositolphosphotransferase): null, homozygous diploid, classical genetics, sensitivity is probable result of Cdr1p mislocalization PMID:16246085

Parent terms: is a resistance to chemicals: decreased
